Organism: Mus musculus
Source: Gene Ontology annotations
Aspect: molecular function
Evidence codes: IBA biological aspect of ancestor; IEA electronic annotation; ISO sequence orthology; ISS sequence or structural similarity

Genes annotated directly (1):
- Agmat (agmatinase): enables, IEA; ISS; IBA; ISO

GO term: guanidinobutyrase activity
Catalysis of the reaction: 4-guanidinobutanoate + H2O = 4-aminobutanoate + urea.
Identifier: GO:0047971
Parent terms: is a hydrolase activity, acting on carbon-nitrogen (but not peptide) bonds, in linear amidines
